# ZBTB40 (zinc finger and BTB domain containing 40)

Organism: Homo sapiens
Source: ChIP-Atlas target genes
Method: ChIP-seq peaks within 1 kb of the transcription start site, averaged over public experiments; at most 1,000 genes are listed

Genes ranked by mean peak score (1000):
ANGEL1, LARS2, KIF3B, VMAC, NDUFA11, COG3, RPL27, RTRAF, SMG5, INKA2, DDX20, SIRT6, ANKRD24, MRPS14, ATP5MC3, CDK12, UBE2F, EIF3E, ITFG2, ZNF106, RMND1, DCPH1, TFPT, PRPF31, SSR3,
PGS1, POLR2M, ZBTB40, PRKAB2, CHD1L, SMAD5, SAMD1, SNX1, COPS7A, SIN3B, KMT5C, GLG1, AFG1L, ZDHHC5, NVL, AP4E1, PRELID2, ITGB2, ASPSCR1, NUP93, PIK3CA, NDUFS3, KBTBD4, DMAP1, PRRG2,
NOSIP, TRMT2A, RANBP1, RFX2, IPO4, MRPS31, SF3A3, PHF8, NME1-NME2, NME1, RPS7, NUP107, SNRPB, MED23, YIPF2, TIMM29, NR1H2, WDR24, USP30, CDK5RAP1, ZNF165, RPS20, MRPL16, ISY1-RAB43, ISY1,
NUF2, NPAS4, STX16, MTIF2, PPIP5K2, GIN1, PPIL1, IRF3, BCL2L12, GALK2, COPS2, USPL1, HMGB1, GTF2H2, CCAR2, TMEM208, FBXL9P, NSA2, GFM2, NUDCD1, ZBTB45, KLHL20, BMS1, UQCC4, GTF2H2C,
GTF2H2C_2, KRR1, PIH1D2, NKAPD1, RUVBL1, AQR, LTN1, RANGAP1, ALG10B, ALKBH3, NMNAT1, LZIC, MRPS18C, HELQ, TUT1, MTOR, GOLGA3, SMG8, MRPL27, EME1, UBE3B, SNRPE, TRIP4, DNAJC24, DCDC1,
ZNF408, ARHGAP1, SLX9, REXO4, KCTD5, CSTF2T, SHC1, CKS1B, ZNF668, ZNF646, TMEM79, RTEL1, STOML2, WDR83OS, WDR83, TSSC4, PPIL3, NIF3L1, NDUFB3, HYCC2, RPL29, MRPL21, IGHMBP2, AURKAIP1, TNPO3,
SLC33A1, SSBP1, MCRS1, RRP15, TIGD1, EIF4E2, PDCD6, SH2B1, ADPRHL1, TMEM101, TUFM, TACO1, VPS25, SUPT7L, SLC4A1AP, SF3B6, FAM228B, BRF2, EIF1AD, BANF1, ITGB3BP, EFCAB7, EXOSC4, VPS52, RPS18,
SMG7, MRPL3, ZNF846, AP3S2, DCP1A, TEDC1, SFSWAP, ING4, MRPL24, TRUB2, COQ4, IPPK, SEC22B, YJU2, UTP3, C18orf21, TMCO1, SLF1, KIAA0825, VMA12, POLDIP2, INTS12, GSTCD, FBXO46, TPRKB,
SPAG8, SKIC2, NELFE, ZMPSTE24, RPL37, NOP16, HIGD2A, GRPEL2, NRAS, NAA20, RBM28, NUDCD3, NFKBIL1, ATP6V1G2, NR1H3, ACP2, SPATA2, GTF2H3, EIF2B1, TMEM230, UBE4A, MEIG1, SCAND1, TOP3B, HNRNPA1L2,
GSN, MTBP, MRPL13, LSM5, EDC4, INO80B, THOC5, AAR2, RARS1, EXD2, MRPL44, PHB2, TEFM, ZNF384, DCAF10, UQCC1, MTRF1, MTMR9, REXO5, ERI2, CGGBP1, C3orf38, ZDHHC6, VTI1A, TMEM222,
RFXANK, BORCS8, P4HB, MUL1, SLX1B, SLX1A, BOLA2B, BOLA2, NUDT5, CDC123, SEC11A, LMAN2, DNAJC25-GNG10, DNAJC25, VPS13B, STX4, PRPF6, EMC4, TRMT112, PRDX5, WDR36, BOLA2-SMG1P6, NOL8, CENPP, PSMF1,
TAF1C, VIPAS39, AHSA1, DPM3, KNSTRN, WDR25, WARS1, KIF22, GABPA, ATP5PF, KHDC4, UBL5, MRPS34, EME2, RSPH3, FRA10AC1, B3GAT3, PSMA6, MED18, MRPL53, CYREN, TVP23B, EBNA1BP2, CFAP57, MPHOSPH10,
MCEE, MRPL33, MANBAL, ZNF3, PPP1R11, MFAP3, FAM114A2, SPSB3, NOL12, GOLGB1, PSMB7, COMMD2, IDH3B, SLC39A9, ERH, ALG10, C10orf88, MAN2C1, ZKSCAN4, SEC14L1, METTL6, EAF1, RTF2, KAT5, MVB12A,
OGFOD2, MRPS23, JRK, INSIG2, STYXL1, UBLCP1, HSPBP1, TOR1AIP1, WDR11, ZC3HC1, YBEY, MCM3AP, RPF1, FAM32A, ZNF791, ZNF490, PRPF18, TSG101, FBXW11, CDKL3, MRPL20, UTP23, ZCCHC9, SENP1, PFKM,
FCF1, AREL1, RBBP5, RPS21, SMUG1, ZNF561, ZNHIT2, SNRNP200, FBXW9, METTL3, RPS14, SLC39A3, MLEC, GTSF1L, GPR137, SEC24C, EIF3F, MITD1, ANAPC15, PEMT, SERP1, EIF2A, NUDT1, MRM2, PNISR,
YIPF3, POLR1C, TTC4, SNAP47, JMJD4, CTR9, HIKESHI, TMEM69, DDX49, COPE, TMEM258, FEN1, PDCD11, ATP5MK, TMEM38A, SMIM7, POMP, ZSWIM3, ACOT8, NME7, BLZF1, PRKAB1, VPS45, TRAPPC4, RPS25,
FBXL18, CD2BP2, MOCS3, DPM1, DNAJC14, SRP54, HEMK1, SEC13, CCZ1B, TTC14, DDX1, ZSCAN9, TWNK, MRPL43, UTP11, METTL17, CARD8, METTL9, TIMMDC1, CHCHD2, RPF2, ZNF850, SLC24A1, INTS14, CSTPP1,
MPZL3, EXOSC3, EPN1, NIP7, COG8, THUMPD3, SDHAF2, CPSF7, TIGD4, ARFIP1, NUP214, SP2, COP1, TMEM33, DDX18, C6orf89, ZNF485, ZBTB6, WDR46, PFDN6, FANCM, DHX8, YKT6, EDC3, DDOST,
C19orf53, RPL32, TSSK6, NDUFA13, DPM2, WDR37, SELENOH, MON1B, TMUB2, MTERF1, RIOK1, CAGE1, RPS26, POLL, DPCD, RAB11A, ROMO1, NFS1, PRKCSH, ODAD3, MTMR4, MRPL1, PSMC5, FTSJ3, NGDN,
HMGN2, TIGD6, HMGXB3, UFC1, NUP54, DCAF7, PSMG3, CFAP298-TCP10L, CFAP298, BAG6, ZNF133, NDUFB7, TXNL4B, DHX38, SRP19, CYB561A3, VMP1, PTRH2, PSMD11, GTF3C3, NCAPD2, MRPL51, NUP153, CACYBP, SMIM26,
SZT2, MED8, RSL24D1, PSMC2, TOMM22, GOSR2, CALR3, C19orf44, SNRPD3, GUCD1, PSMB4, MPDU1, LOC100996842, UNC50, COA5, MRPS21, ZNF461, TMX2, MED19, ZNF622, COX16, RER1, MORN1, COA6, ZSCAN22,
LAS1L, LSG1, TFIP11, LYPLA2, ZSCAN25, ZDHHC4, RNF20, SUGCT, MPLKIP, EYA3, OXNAD1, DPH3, RPS6, CCNT1, CCDC9, PIH1D1, CCDC137, TTF1, PPAN-P2RY11, PPAN, FBXO22, SDHD, EIF2S1, ATP6V1D, GTF2H4,
OTUD7B, SART1, SF3B2, RRS1, TNFAIP1, IFT20, SUPT16H, REV3L, ABCF1, PRPF3, VIRMA, BPGM, ZNF721, PIGG, FAM149B1, ECD, BBS10, IFT70A, GLYCTK, LARP4, OVCA2, ZBTB11, PSMC4, DRG2, ZNF343,
FBXL19, STK36, RNF25, SLC25A46, DSTYK, PCYT1A, RRP12, ZNF740, CSAD, CLASRP, TRIM16, GDAP1, ZWILCH, RPL4, MRPL48, C5orf34, MED15, FBXW8, ZER1, PRR3, GNL1, ZNF26, AKAP8, EIF2B2, FANCI,
C10orf71, TSR1, SGSM2, MAPKAP1, KNOP1, SDR39U1, RAB5C, STK11IP, NDUFB5, MRPL47, MBTPS2, TMA16, SF3B4, ZNF410, ZFPL1, CDCA5, GLRX5, POLR1B, PGAP3, ERBB2, ZNF226, TOGARAM1, KLHL28, HARS2, HARS1,
RNF121, LOC100133315, RFC2, UQCRQ, GDF9, CAP1, ANAPC5, SLC39A13, ZBTB43, DBNL, FBXO38, TRMT10C, CCNC, PEF1, ENDOV, UBL7, COPS7B, APPL2, TAF13, PRKAG1, CLNS1A, FBXW2, C1orf74, BCAS2, CARS1,
STAU1, EXOC1, SCO1, ADPRM, ZNF623, TMEM128, INTS1, SRP14, RAB18, LUC7L2, RAD51AP1, FERRY3, DPH2, DHX33, TRMU, RPL18A, MDM4, YME1L1, PIK3R4, GTPBP4, HTR5A, PALB2, DCTN5, XRCC4, TMEM167A,
PPIL2, TAF12, THEM4, MTF1, TIMM10B, ARFIP2, ERCC6L2, FMC1-LUC7L2, MMUT, CENPQ, SCRN3, CIRSR, ZNF205, SNIP1, DDT, FMC1, ZNF251, CSNK1G1, CCDC97, TMBIM6, PPIH, SNRPB2, EIF3G, TSLIG1, RBBP4,
UBA5, GFM1, TPRG1L, ZNF200, DDX27, ZSCAN5A, SDAD1, DDTL, PEX16, ZNF596, ZC3H10, MRPL40, HIRA, CHCHD5, TMEM161B, PDSS1, SDHAF3, USF1, ACAD11, PIBF1, DIS3, SLIRP, ALKBH1, NDUFS7, ZNF570,
ZNF569, RSL1D1, SRBD1, MINDY3, PCID2, CUL4A, DCTN3, LZTFL1, PSMD9, HPD, TFB2M, CNST, MRPS22, EIF3H, EIF3M, YAE1, SLC35H1, ZNRD2, TBC1D22A, DHPS, LRIF1, HUS1, PPID, ELAC2, ARLN,
PEX3, ADAT2, MRPS18A, ZNF549, ADSL, POLDIP3, OGFOD1, NUDT21, FRS2, PARS2, TFCP2, TTC1, TMEM234, EIF3I, EIF3CL, EIF3C, TATDN3, NSL1, WHR1, DXO, THAP5, DNAJB9, ZBTB26, CAPN9, MRPL58,
SECISBP2, ZBED8L, ELOC, MTMR14, OPA1, TXNDC9, GTPBP3, EIF5B, PPP4C, PUS10, PEX13, TMEM184C, DRAP1, C11orf68, GPS2, ZFC3H1, THAP2, SCNM1, LYSMD1, SSR2, PHF5A, ACO2, DAXX, PARG, KLHDC4,
NXT2, ARPP19, ZNF195, INTS5, STX18, SRFBP1, TUBGCP6, NSUN6, SPTY2D1, TBL3, TMED10, GNAI3, ADRM1, GGA1, ANKRD42, TIMM23, DDX21, ARPC3, MAGOH, UBE2G2, KLHL18, KIF9, TOMM6, FLAD1, ZNF805,
FEM1A, POLR2C, LARS1, SYMPK, FOXA3, LLPH, WDR27, C6orf120, TMEM68, TGS1, ASB6, USE1, TPD52L2, INTS4, RPL38, GATAD1, PDAP1, BUD31, TRAIP, COX7A2, AP1B1, NOC3L, TBP, PSMB1, C16orf46,
PSME3, CWC22, CDK13, NKAP, KRIT1, ANKIB1, BRIX1, ZNF45, MAF1, PSMC1, FIS1, UGGT1, RALA, LRRC47, NGRN, ZNF530, ZNF35, TRDMT1, PRPF4, CDC26, RPL30, PGGT1B, TATDN1, NDUFB9, WDR73,
TTC17, ZNF776, TNKS, CCDC77, MRPS10, PDE12, RPS19, THAP6, FAM91A1, COX6A1, KDM5A, SNRPD1, DPP9, RAMAC, RAB5A, EFHB, SMU1, ZNHIT1, TMEM203, PLOD3, NDOR1, ZNF394, NUP155, RMDN2, GPANK1,
CSNK2B, ANKHD1-EIF4EBP3, ANKHD1, ZSCAN12, ATP13A1, UBOX5, TSC2, NTHL1, FASTKD5, TYW1B, CCDC71, PSMC3IP, RABGEF1, DDX42, CCDC47, RFWD3, SASS6, DNAJB6, MRPL28, SAR1A, SLC35A3, FKBP1A, COQ3, NAA50, ATP6V1A,
ZNF227, SPATA33, POLR2H, CCDC28A, SLC25A44, RTTN, TOMM70, LNP1, DCUN1D5, EXO1, VTA1, NMBR, DDX19A, KAT8, RPL6, ZNF778, DPAGT1, RPL34, FAM227B, DTWD1, URM1, SYVN1, SNF8, ZNF696, BLOC1S6,
ATG16L1, RUVBL2, GYS1, FARSA, LOC102723623, KCTD2, ATP5PD, DUS3L, TSNAX, PAFAH1B2, MAK16, GNL2, PUM3, MAP3K7, ERLEC1, ASB3, SUMO1, SHQ1, M6PR, KLRG1, DUS1L, NACA, ZKSCAN1, VPS53, METTL2A,
SGTA, CHERP, PEX12, NDUFAF1, PDCD2, ZNF557, RPE, METTL14, TMEM186, PMM2, CCZ1, CSNK2A1, ARIH2, MAPK7, B9D1, TXN2, UMAD1, MYG1, SLC30A6, SAR1B, ZNF235, CPPED1, ZNF684, NCBP2AS2, NCBP2
